Gene list: bnip3l
Organism: Homo sapiens
Source: Harmonizome dataset GeneRIF Biological Term Annotations
Set type: biological term
Association: gene-biological term associations from literature-supported statements describing functions of genes
Measurement: association by literature curation
BCL2/adenovirus E1B 19kDa interacting protein 3-like. This gene encodes a protein that belongs to the pro-apoptotic subfamily within the Bcl-2 family of proteins. The encoded protein binds to Bcl-2 and possesses the BH3 domain. The protein directly targets mitochondria and causes apoptotic changes, including loss of membrane potential and the release of cytochrome c. [provided by RefSeq, Feb 2015] (NCBI Entrez Gene Database, 665)

Genes (6):
- PRKAB1 (protein kinase AMP-activated non-catalytic subunit beta 1)
- BNIP3 (BCL2 interacting protein 3)
- BNIP1 (BCL2 interacting protein 1)
- HIF1A (hypoxia inducible factor 1 subunit alpha)
- PPP2R2A (protein phosphatase 2 regulatory subunit Balpha)
- BNIP3L (BCL2 interacting protein 3 like)
